STAT3 (signal transducer and activator of transcription 3) (part 4 of 5)
Homo sapiens, UniBind robust binding sites

Method: ChIP-seq peaks with a well-placed motif match, within 1000 bases of a transcription start site; from most of the collection's experiments

Genes with a site, most supported first, continued:
SCP2, MAGOH, MAGOH-DT, LOC124900439, MRPL37, CYB5R5, TTC4, USP24, LINC01755, AL353681.1, LINC01767, DAB1-AS1, AL136985.1, AC093424.1, CYP2J2, ENSG00000238242, TM2D1, ENSG00000271200, KANK4, USP1, DOCK7, DOCK7-DT, ATG4C, AL162400.1, ROR1-AS1,
JAK1, ENSG00000288804, LEPR, LEPROT, PDE4B, ENSG00000248458, DNAI4, ENSG00000289394, SLC35D1, GNG12, LRRC40, SRSF11, ENSG00000235782, ST6GALNAC5, PTGFR, ENSG00000227062, ENSG00000233008, TTLL7, AC104454.2, SH3GLB1, CLCA4-AS1, LMO4, GBP1, LRRC8B, AL596214.1,
ZNF644, TGFBR3, DR1, ENSG00000223745, FNBP1L, MIR760, AL049796.1, DNTTIP2, ALG14, LINC01776, SNX7, ENSG00000280040, SLC35A3, AC118553.1, ENSG00000283761, DBT, ENSG00000230287, CDC14A, LINC01307, AL359258.2, ENSG00000227832, WDR47, AL356488.2, SCARNA2, SARS1,
GSTM4, STRIP1, LOC105378895, RBM15, RBM15-AS1, LRIF1, AL360270.3, CIMAP3, LINC01750, CTTNBP2NL, ST7L, CAPZA1, MOV10, PPM1J, LINC01356, ENSG00000224167, RSBN1, AL137856.1, BCL2L15, HIPK1, LOC100421116, DENND2C, NRAS, IGSF3, LINC02868,
TTF2, VTCN1, WDR3, GDAP2, ENSG00000224238, NBPF15, RNVU1-28, NBPF20, POLR3C, RNF115, TXNIP, PRKAB2, ENSG00000180867, AC242426.2, NBPF11, RNVU1-21, MIR5087, H2BC18, H2AC20, H2BC21, SF3B4, PRUNE1, MINDY1, MLLT11, GABPB2,
VPS72, RFX5, RFX5-AS1, POGZ, CGN, SNX27, AL589765.7, TDRKH, TDRKH-AS1, FLG-AS1, CRCT1, LCE2A, IVL, SPRR1B, S100A16, CHTOP, ENSG00000271853, AL162258.2, ILF2, INTS3, DENND4B, ENSG00000289935, MIR6737, JTB, JTB-DT,
ENSG00000285779, RAB13, ENSG00000285641, LTAP1, HAX1, UBE2Q1, PBXIP1, SHC1, CKS1B, ENSG00000289103, EFNA4, EFNA4-EFNA3, THBS3-AS1, MIR92B, HCN3, ASH1L, MSTO1, ARHGEF2, ARHGEF2-AS2, UBQLN4, MEF2D, AL590666.3, AL590666.1, METTL25B, ISG20L2,
ARHGEF11, ETV3, OR10J6P, IGSF9, PEX19, AL121985.1, USF1, ENSG00000289121, AL592295.4, AL592295.5, FCGR2A, ENSG00000273112, RPS23P10, FCRLA, SH2D1B, RGS4, LRRC52-AS1, RPS2P10, MGST3, ENSG00000215838, POGK, TADA1, Z99943.1, ENSG00000250762, LOC107985453,
AL031726.2, ATP1B1, BLZF1, NME7, FMO4, C1orf105, SUCO, DARS2, CENPL, CACYBP, FAM20B, CEP350, AL353708.1, QSOX1, LHX4, ENSG00000230124, KIAA1614-AS1, LINC01732, RGS16, RGL1, TSEN15, C1orf21-DT, EDEM3, GS1-204I12.4, ENSG00000232212,
ZBTB41, ENSG00000290127, ASCL5, AC103925.1, ENSG00000286600, ADIPOR1, ENSG00000231547, ADORA1, ENSG00000229652, SOX13, ENSG00000226330, TMCC2, LEMD1-DT, SLC26A9, IKBKE-AS1, RASSF5, IL24, ENSG00000274059, CD34, ENSG00000231648, UTP25, ENSG00000288738, NTRAS, NEK2-DT, ENSG00000237980,
NSL1, TATDN3, VASH2, SMYD2, ESRRG, GPATCH2, SPATA17, XRCC6P3, ENSG00000221571, LOC124900455, AL513314.1, AL513314.2, HHIPL2, MIA3, BROX, DISP1, TLR5, CCDC185, CAPN2, FBXO28, LOC101927143, RNU6-1008P, CNIH4, ENAH, ENSG00000289602,
TMEM63A, ENSG00000213032, LINC01703, STUM, ITPKB, JMJD4, AL353593.3, TRIM11-AS1, H2BC27P, ENSG00000282111, LINC02815, AGT, FAM89A, GNPAT, FSAF1, SPRTN, EXOC8, EGLN1, ENSG00000289057, RBM34, ENSG00000289114, ERO1B, MTR, AL359259.1, ENSG00000272865,
PLD5, AL645465.1, HNRNPU, TFB2M, CNST, AHCTF1, LINC02897, OR2B11, AL390860.1, LOC102724446, OR2T4, SH3BP5L, MIR3124, ZMYND11, LARP4B, PFKP, ENSG00000291045, ENSG00000288922, CALML5, ENSG00000270427, GDI2, AL596094.1, FBH1, ANKRD16, PFKFB3,
PFKFB3-AS1, KIN, ATP5F1C, CDC123, NUDT5, RN7SL198P, MIR548Q, OPTN, CCDC3, ENSG00000289266, MEIG1, OLAH, RPP38, RPP38-DT, RSU1, LOC105376435, HACD1, STAM, STAM-DT, NEBL, AL158211.3, ENSG00000277563, ENSG00000279029, PRTFDC1, ENSG00000285859,
ENSG00000236894, ABI1, FAM238C, MASTL, YME1L1, LOC124906892, ENSG00000286694, KIF5B, CCDC7, ENSG00000286409, ITGB1, ENSG00000226386, ATP6V1G1P4, CCNY, FZD8, ZNF33A, ENSG00000290529, MARCHF8, PARGP1, TIMM23, ENSG00000263482, AC245041.2, FRMPD2, MAPK8, ERCC6,
TIMM23B-AGAP6, TIMM23B, PARG, ENSG00000236944, AL731537.2, DKK1, PRKG1-AS1, ANK3, HERC4, VPS26A, SUPV3L1, MCU, P4HA1, NUDT13, ECD, FAM149B1, MRPS16, ENSG00000227540, PPP3CB, PPP3CB-AS1, SEC24C, LOC124902453, ZSWIM8, VCL, AP3M1,
ENSG00000232342, COMTD1, ZNF503, ZMIZ1, ENSG00000235924, LINC00857, MAT1A, SH2D4B, GRID1-AS2, RN7SKP238, ENSG00000271880, ENSG00000272734, AL136982.7, MINPP1, MIR4678, ENSG00000286445, ATAD1, PTEN, KLLN, MLDHR, LIPN, STAMBPL1, ACTA2-AS1, ENSG00000275693, ENSG00000233292,
IFIT2, LOC124902477, LIPA, IFIT5, HTR7, RPP30, ANKRD1, PPP1R3C, CEP55, TCTN3, RNA5SP324, ARHGAP19, ARHGAP19-SLIT1, FRAT1, CHUK, ENSG00000227492, ENSG00000231188, NDUFB8, ENSG00000255339, MRPL43, TWNK, LZTS2, KAZALD1, BTRC, FBXW4,
AC010789.2, ELOVL3, PSD, C10orf95-AS1, ACTR1A, CNNM2, LOC107984265, PCGF6, STN1, SLK, ENSG00000289744, CFAP43, GSTO2, MIR4482, PDCD4, RPS6P15, ENSG00000288938, RPS15AP30, TRUB1, SHTN1, AC023283.1, AL356419.1, NANOS1, LINC03036, EIF3A,
ENSG00000289126, DENND10, ENSG00000228485, MIR4681, MCMBP, WDR11, WDR11-DT, AL160290.1, LINC02641, OAT, AL731577.2, ENSG00000289280, AL589787.2, ENSG00000226900, TUBGCP2, ZNF511, FUOM, IFITM1, SIGIRR, HRAS, PHRF1, EPS8L2, TALDO1, SLC25A22, PANO1,
PNPLA2, CRACR2B, CD151, AP006621.1, CHID1, AP2A2, SYT8, CD81, FAM86GP, STIM1, STIM1-AS1, AC090587.2, MIR4687, TRIM68, TRIM6, TRIM6-TRIM34, TRIM34, TRIM5, RRP8, ILK, AC091564.2, TAF10, MRPL17, CYB5R2, TMEM9B,
ENSG00000254860, IPO7, ZNF143, ZNF143-AS1, ENSG00000254554, IRAG1-AS1, EIF4G2, LOC101928053, LOC124902629, ENSG00000289919, ENSG00000254957, AC124276.1, RRAS2, COPB1, AC009869.1, C11orf58, SAAL1, ENSG00000255254, SAA3P, ENSG00000256464, PCNAP4, ENSG00000270607, PRMT3, ENSG00000254906, MIR8087,
BDNF, DNAJC24, DCDC1, ELF5, EHF, SLC1A2-AS1, ENSG00000215380, FJX1, AC068205.2, PRDM11, DGKZ, AC021573.1, ARFGAP2, PTPMT1, MTCH2, ENSG00000274150, SSRP1, ENSG00000254979, RTN4RL2, RN7SL605P, ENSG00000280010, GLYATL2, FAM111B, ENSG00000289635, LOC102723575,
TMEM132A, TMEM216, CPSF7, SDHAF2, ENSG00000256591, FTH1, ENSG00000279491, RPS2P37, EEF1G, ENSG00000289562, LBHD1, UQCC3, BSCL2, TTC9C, TAF6L, AP001160.2, TMEM223, MIR6514, NAA40, STIP1, ENSG00000289486, DNAJC4, FKBP2, LOC114841035, PPP1R14B,
PPP1R14B-AS1, KCNK4, KCNK4-CATSPERZ, SF1, ENSG00000269038, CDC42BPG, BATF2, ENSG00000270775, TM7SF2, AP003068.1, MIR612, FAUP4, ENSG00000289883, ENSG00000278217, MASCRNA, TALAM1, PCNX3, SIPA1, RNASEH2C, AP5B1, OVOL1, CCDC85B, RBM4, LRFN4, C11orf86,
AP001885.2, CLCF1, ENSG00000256514, AP003419.3, RPS6KB2, CORO1B, NUDT8, ENSG00000239559, UNC93B1, AP002807.1, IGHMBP2, MRPL21, CCND1, LTO1, CTTN, ENSG00000246889, KRTAP5-10, AP000867.5, RNF121, XNDC1N, XNDC1N-ZNF705EP-ALG1L9P, ANAPC15, INPPL1, PDE2A-AS1, ARAP1,
AP002761.2, ENSG00000256347, RELT, DNAJB13, C2CD3, PPME1, PGM2L1, AP001372.1, KCNE3, MIR326, MOGAT2, DGAT2, DGAT2-DT, CLNS1A, KCTD14, NDUFC2, NDUFC2-KCTD14, ENSG00000288853, LINC02728, NARS2, MIR4300HG, PRCP, DDIAS, CREBZF, ME3,
CHORDC1, ENSG00000280367, CWC15, KDM4D, SRSF8, FAM76B, CCDC82, JRKL, RNA5SP346, YAP1-DT, CARD16, MSANTD4, AASDHPPT, KBTBD3, RAB39A, POGLUT3, FDX1, LINC02550, SIK2, CFAP68, FDXACB1, ENSG00000258529, C11orf52, DLAT, AP003100.1,
RNU6-1107P, USP28, REXO2, SIK3, AP000936.1, PCSK7, RNF214, BACE1, TMPRSS13, IL10RA, SMIM35, MPZL2, ENSG00000280032, CD3D, AP001267.4, KMT2A, TMEM25, TTC36-AS1, RPL5P30, IFT46, RPS25, TRAPPC4, ENSG00000283704, HINFP, NLRX1,
CBL, NECTIN1, ENSG00000254854, TRPC6P5, MIRLET7A2, CRTAM, LOC124900305, GRAMD1B, SCN3B, ZNF202, ENSG00000290080, OR8X1P, FYRD1, ENSG00000254509, AP000866.6, CHEK1, ENSG00000288907, RPUSD4, SIRAL1, FOXRED1, SRPRA, TIRAP, ST3GAL4, ENSG00000254607, ENSG00000289936,
ETS1-AS1, ADAMTS15, ADIPOR2, PARP11, AC005906.2, TNFRSF1A, TAPBPL, CD27-AS1, NCAPD2, MRPL51, ENSG00000255966, ENSG00000269968, ING4, AC125494.1, TPI1, LRRC23, MIR141, MIR200C, LPCAT3, LOC100420983, SLC2A14, SLC2A3, RPS20P28, NECAP1, ENSG00000256004,
A2ML1, PHC1, CLEC2A, CLEC12B, GABARAPL1, MAGOHB, SMIM10L1, AC134349.1, CDKN1B, AC008115.1, AC092112.1, ATF7IP, ENSG00000244573, ENSG00000290040, PLBD1, PLBD1-AS1, ENSG00000289909, RERG, AEBP2, SPX, AC007671.1, C2CD5, ETNK1, ETNK1-DT, SOX5-AS1,
RASSF8, RASSF8-AS1, INTS13, FGFR1OP2, ENSG00000288971, ENSG00000290042, AC009509.2, ENSG00000226472, ENSG00000290531, DDX11, DDX11-AS1, LINC02387, DNM1L, AC084824.5, YARS2, AC087588.3, AC087311.2, ENSG00000274293, ENSG00000229899, LOC100129078, GXYLT1, TWF1, ARID2, SLC38A1, AC008083.3,
VDR, SENP1, PFKM, ASB8, ENSG00000269514, ZNF641, AC090115.1, KANSL2, ADCY6, ADCY6-DT, CACNB3, TROAP, TMBIM6, BCDIN3D, SMARCD1, DIP2B, TMT1A, ENSG00000289695, ENSG00000271596, RNU6-1273P, LETMD1, CSRNP2, TFCP2, NR4A1, ATG101,
ENSG00000257137, LINC00592, ENSG00000257649, KRT7, KRT7-AS, ENSG00000257830, KRT6B, KRT4, ENSG00000241146, CSAD, ZNF740, RARG, PCBP2, ENSG00000275589, HOTAIR, SMUG1, ENSG00000289854, ENSG00000257477, MUCL1, ORMDL2, SARNP, CDK2, PMEL, AC025162.1, RAB5B,
IKZF4, MYL6, MYL6B-AS1, RNF41, RBMS2, PTGES3, NAB2, R3HDM2, R3HDM2-DT, INHBE, LOC128125814, CDK4, CYP27B1, METTL1, EEF1AKMT3, ENSG00000257921, LOC101927608, GIHCG, USP15, MIR6125, PPM1H, SRGAP1, RASSF3, ENSG00000256077, ENSG00000256678,
ENSG00000289595, AC025423.1, YEATS4, RAB3IP-DT, CNOT2, PRANCR, FAABTP, TPH2, ATXN7L3B, GLIPR1, KRR1, ENSG00000257839, ZDHHC17, TMTC3, CEP290, LOC100287355, AC024909.1, ENSG00000139323, POC1B-GALNT4, AC009522.1, ENSG00000257725, DCN, AC025164.2, BTG1, ENSG00000245904,
LOC105369908, UBE2N, VEZT, FGD6, PGAM1P5, AMDHD1, CCDC38, HAL, ENSG00000257878, RN7SKP11, AC007656.2, AC063948.1, DRAM1, IGF1, TDG, ENSG00000288744, GLT8D2, SLC41A2, ALDH1L2, WASHC4, APPL2, AC078874.1, C12orf75-AS1, ENSG00000289387, RNU7-94P,
PRDM4, FICD, LINC01498, UNG, AC007637.1, TCHP, RAD9B, ENSG00000278993, PPP1CC, SH2B3, ATXN2, ATXN2-AS, MAPKAPK5, MAPKAPK5-AS1, ENSG00000292259, ERP29, TMEM116, CFAP73, LOC105369998, AC079384.2, MAP1LC3B2, SPRING1, RNFT2, WSB2, VSIG10,
PEBP1, TAOK3, SUDS3, LOC124903031, RPS20P31, RNU4-2, AC069209.1, AC069209.2, ANAPC5, RNF34, KDM2B, ENSG00000286586, RHOF, PSMD9, ENSG00000256950, AC069503.4, VPS33A, ENSG00000256861, HCAR1, ENSG00000280138, ARL6IP4, SNRNP35, ATP6V0A2, CCDC92, AC068790.6,
UBC, AC079949.3, ENSG00000256292, AC025160.1, ENSG00000279650, STX2, AC140118.2, ENSG00000279283, EP400, GOLGA3, ZNF84, ZNF84-DT, ZNF140, ZMYM5, GJB2, XPO4, ZDHHC20, TNFRSF19, MIPEP, PCOTH, MIR2276, SPATA13, NUP58, AL590787.1, RN7SL741P,
EIF4A1P7, POMP, ENSG00000289569, MTUS2, UBL3, ENSG00000226968, STARD13, AL627232.1, ENSG00000234535, ENSG00000288767, LINC02343, CCDC169, CCDC169-SOHLH2, ENSG00000215486, UFM1, LINC00571, FREM2, RNY4P14, ENSG00000288542, SLC25A15, SUGT1P3, WBP4, KBTBD7, NAA16, AKAP11,
LOC105370185, KCTD4, SNORA31B, COG3, LINC00563, AL157369.1, ITM2B, CAB39L, SETDB2, KPNA3, AL136301.1, TRIM13, MIR3613, RNASEH2B, ENSG00000233672, DHRS12, ENSG00000231856, ATP7B, ALG11, NEK5, LOC101929657, NEK3, THSD1, ENSG00000250299, ENSG00000273784,
SUGT1, SUGT1-DT, PCDH17, ENSG00000288765, DIAPH3, DIAPH3-AS1, TDRD3, LINC00348, BORA, MZT1, TBC1D4, UCHL3, ENSG00000261553, LMO7, LMO7-AS1, FBXL3, MYCBP2-AS1, AC001226.1, MYCBP2, LOC127898562, RBM26, RBM26-AS1, SLITRK1, SLITRK6, MIR17HG,
ENSG00000289878, SOX21, SOX21-AS1, DNAJC3, DNAJC3-DT, ENSG00000286334, RAP2A, AL442067.3, AL442067.1, IPO5, UBAC2, UBAC2-AS1, ENSG00000285448, CLYBL, TPP2, LINC00460, ARGLU1, ENSG00000272274, ABHD13, LIG4, IRS2, NAXD, NAXD-AS1, ENSG00000290808, ARHGEF7,
AL353704.1, PCID2, CUL4A, LAMP1, TMEM255B, UPF3A, SLC39A2, LOC101929718, RNASE7, AL161668.1, RPGRIP1, TRAJ61, TRAJ8, TRAJ7, TRAJ4, TRAJ3, SLC7A7, AJUBA, PSMB5, HOMEZ, PABPN1, DHRS4L1, PCK2, EMC9, CIDEB,
LTB4R, AL161663.2, STXBP6, ENSG00000258282, SCFD1, HECTD1, ENSG00000258474, AL352984.1, ARHGAP5, ENSG00000258655, RNU6-8, PSMA6, AL121790.2, TTC6, SSTR1, SEC23A, SEC23A-AS1, ENSG00000258591, TRAPPC6B, MIA2-AS1, FBXO33, LOC105370460, ENSG00000258934, RN7SL1, RPL36AL,
MGAT2, AL139099.1, KLHDC2, NEMF, RN7SL3, RN7SKP193, L2HGDH, CDKL1, AL359397.1, TRIM9, STYX, AL352979.4, MIR5580, BMP4, LOC124903317, GMFB, LGALS3, DLGAP5, ATG14, PELI2, AL138995.1, TMEM260, TIMM9, KIAA0586, PCNX4,
PCNX4-DT, DHRS7, SIX1, SIX4, MNAT1, TRMT5, SLC38A6, CDC50B, PRKCH-AS2, HIF1A, ENSG00000258777, SGPP1, PLEKHG3, ENSG00000289290, GPX2, LINC02324, PALS1, ATP6V1D, EIF2S1, PLEK2, PIGH, RDH11, ZFYVE26, RAD51B, AL391262.1,
ENSG00000280073, AL133445.3, RPL7AP6, ADAM21, SYNJ2BP, SYNJ2BP-COX16, MAP3K9-DT, PCNX1, DCAF4, ENSG00000176043, ZFYVE1, ENSG00000258813, ENSG00000133961, MIDEAS-AS1, COQ6, FAM161B, ALDH6A1, LIN52, YLPM1, MLH3, JDP2, ENSG00000259319, TTLL5, ERG28, TGFB3,
IRF2BPL, LINC02289, CIPC, ENSG00000259164, POMT2, GSTZ1, TMED8, SAMD15, STON2, SEL1L, RNU6-835P, ZC3H14, ENSG00000283627, FOXN3, EFCAB11, ENSG00000259053, TDP1, LINC02321, ENSG00000258446, CCDC88C-DT, TC2N, RIN3, GOLGA5, ITPK1, LYSET,
MOAP1, ENSG00000259066, BTBD7, UNC79, SERPINA5, AL121612.1, GLRX5, SNHG10, BDKRB2, ENSG00000258691, ENSG00000258793, AK7, VRK1, ENSG00000235785, CCNK, CCDC85C, AL160313.1, EVL, YY1, SLC25A29, MIR345, SNORD114-28, SNORD114-27, LINC02314, ENSG00000259088,
AL118558.3, ENSG00000289482, MOK, CINP, TECPR2, MIR4309, RCOR1, TNFAIP2, ENSG00000259717, ENSG00000259374, RPL21P12, BAG5, COA8, ENSG00000256500, KLC1, PPP1R13B, PPP1R13B-DT, ADSS1, SIVA1, MTA1, MTA1-DT, CRIP2, IGHV4-80, NIPA2, UBE3A,
AC021979.2, AC111152.2, ARHGAP11B-DT, ARHGAP11B, FAN1, KLF13, ARHGAP11A, ENSG00000262728, ARHGAP11A-SCG5, AC009268.3, ZNF770, MEIS2, AC078909.1, ENSG00000288808, ENSG00000175779, ENSG00000279537, KNL1, RAD51, RAD51-AS1, GCHFR, C15orf62, NDUFAF1, ITPKA, MAPKBP1, PLA2G4B,
STARD9, CCNDBP1, AC068724.1, LOC124903478, MAPDA, LCMT2, TUBGCP4, ZSCAN29, TP53BP1, ELL3, ENSG00000262560, WDR76, FRMD5, EIF3J, EIF3J-DT, SORD, SHF, GATM, AC025580.3, AC068722.2, GALK2, AC022306.2, SLC27A2, GABPB1, GABPB1-IT1,
TRPM7, LOC128092252, RPL32P30, AC090971.1, MYO5C, ENSG00000287500, ENSG00000285253, TCF12-DT, MINDY2, MINDY2-DT, SLTM, GTF2A2, C2CD4B, AC103740.2, AC007950.2, CIAO2A, SLC24A1, INTS14, MEGF11, TIPIN, MAP2K1, AC116913.1, ZWILCH, RPL4, C15orf61,
IQCH-AS1, PIAS1, EWSAT1, PAQR5, AC027237.4, KIF23, KIF23-AS1, TLE3, AC009269.3, LRRC49, LARP6, HEXA, HEXA-AS1, ENSG00000260729, NEO1, NPTN, STRA6, CCDC33-AS1, ENSG00000275527, CLK3, AC100835.1, PPCDC, ENSG00000260483, COMMD4, AC105137.2,
IMP3, AC105020.1, FBXO22, AC090181.2, AC104758.2, CTSH, MTHFS, AC015871.7, ZFAND6, FAH, MESD, ENSG00000277782, RAMAC, HDGFL3, NMB, ZNF592, ENSG00000285667, MIR7706, ENSG00000259195, AGBL1-AS1, RLBP1, RHCG, TICRR, KIF7, MESP2,
IDH2, ZNF774, CRTC3, MAN2A2, RCCD1, ENSG00000258384, FAM174B, AC106028.2, AC106028.4, ENSG00000272888, ENSG00000288872, ENSG00000259702, AC012409.1, NR2F2, MIR1469, ENSG00000291301, ARRDC4, IGF1R, MEF2A, ENSG00000259205, LOC102723335, ALDH1A3-AS1, LOC124903567, TM2D3, ENSG00000289028,
ENSG00000260803, ENSG00000226942, RHBDF1, ENSG00000290038, CAPN15, ENSG00000277142, MCRIP2, RHOT2, ANTKMT, TSR3, GNPTG, JPT2, MAPK8IP3, HAGH, FAHD1, TBL3, ENSG00000277602, NOXO1, CCNF, ELOB, AC092117.1, LOC101929566, FLYWCH2, KREMEN2, AC108134.2,
OR1F1, ZNF263, IFT38, ADCY9, PAM16, DNAJA3, NMRAL1, UBN1, AC027277.2, NUBP1, ENSG00000289073, CIITA, TXNDC11, ZC3H7A, AC010654.1, AC010333.3, MRTFB, MIR193BHG, LINC02130, NTAN1, RRN3, ENSG00000260735, NDE1, MARF1, MIR484,
ARL6IP1, ENSG00000260342, COQ7, COQ7-DT, ITPRIPL2, ENSG00000261427, GPRC5B, DNAH3, UQCRC2, AC092119.2, PDZD9, POLR3E, RBBP6, ENSG00000262587, LCMT1P1, IL21R, XPO6, AC145285.6, ENSG00000284685, ENSG00000281348, SEZ6L2, ASPHD1, KCTD13, ENSG00000247735, HIRIP3,
INO80E, LOC112694756, YPEL3, YPEL3-DT, SGF29P2, ZNF48, ENSG00000288983, PHKG2, RNF40, CFAP119, ZNF629, MIR762HG, MIR4519, STX4, ZNF646, AC009088.2, ITGAX, LONP2, SIAH1, LOC105371240, LOC124903770, NKD1, ENSG00000280344, ENSG00000260057, MPHOSPH10P1,
ENSG00000261804, RBL2, RPGRIP1L, OGFOD1, NUDT21, HERPUD1, ARL2BP, CIAPIN1, COQ9, CCDC102A, KATNB1, ENSG00000288753, SETD6, ENSG00000289004, CNOT1, ENSG00000260851, TK2, CKLF, CKLF-CMTM1, ENSG00000260650, CES4A, ENSG00000289415, CBFB, FHOD1, PLEKHG4,
CTCF, LOC100505942, PSMB10, ENSG00000261884, SLC12A4, PLA2G15, HAS3, UTP4, CHTF8, DERPC, ENSG00000260914, PDF, NIP7, COG8, CYB5B, LOC100420066, NQO1, NQO1-DT, WWP2, AARS1, IL34, ENSG00000279122, ENSG00000279123, ZNF23, ENSG00000247324,
TAT-AS1, ZFHX3, ENSG00000261227, AC009053.2, PDPR2P, RFWD3, TMPOP2, ZNRF1, AC099508.1, ENSG00000280152, ENSG00000291051, TMEM231, KARS1, ENSG00000166848, ENSG00000278862, ENSG00000260706, DYNLRB2, ENSG00000259867, GCSH, ENSG00000260643, ENSG00000284512, RNU6-1191P, ENSG00000261235, MPHOSPH6, ENSG00000261029,
RNA5SP432, AC040169.4, MBTPS1, ENSG00000260018, GINS2, COX4I1, EMC8, IRF8, FOXC2, ZCCHC14, ZCCHC14-DT, ENSG00000260443, APRT, ACSF3, CHMP1A, SPATA33, CENPBD1P, AFG3L1P, AC133919.1, LINC02193, RPH3AL, ENSG00000262294, VPS53, GLOD4, MRM3,
TIMM22, ABR, MYO1C, INPP5K, PITPNA-AS1, PRPF8, AC130343.2, RPA1, SMYD4, TSR1, ENSG00000289388, ENSG00000279872, METTL16, TRPV1, EMC6, TAX1BP3, P2RX5, P2RX5-TAX1BP3, GGT6, RPS12P29, AC091153.4, MINK1, RN7SL784P, AC004771.4, ZFP3,
ZFP3-DT, NLRP1, PIMREG, MED31, C17orf100, SLC13A5, ENSG00000215067, RNASEK, RPL7AP64, ASGR1, CLDN7, ENSG00000262302, YBX2, GPS2, PLSCR3, TMEM102, EIF4A1, ENSG00000264772, MPDU1, MPDU1-AS1, CNTROB, TRAPPC1, ENSG00000279174, HES7, BORCS6,
RPL26, ENSG00000263809, ENSG00000288750, NDEL1, SCO1, ADPRM, ZNF18, ENSG00000289910, MIR1269B, HS3ST3B1, ENSG00000230647, AC005863.1, NCOR1, UBB, SNHG29, AC093484.4, SNORD49A, ENSG00000260328, ENSG00000274836, SREBF1, FLII, TVP23B, ENSG00000262074, LOC102724624, AC124066.1,
ALDH3A2, AC115989.1, CCDC144CP, NATD1, MAP2K3, LOC124900402, VTN, AC010761.6, SSH2, EFCAB5, EVI2B, RHOT1, LNCMB1, H2BN1, LIG3, RFFL, SLFN11, AC060766.4, SLFN13, SLFN12L, PEX12, LHX1-DT, AATF, RPL23, SNORA21,
LASP1, ENSG00000265460, MED1, MIEN1, IKZF3, ORMDL3, LRRC3C, AC090844.2, CSF3, ENSG00000278918, TOP2A, SMARCE1, AC073508.3, KRT40, LINC00974, KRT17, RNA5SP442, NKIRAS2, KCNH4, COASY, AC100793.2, LINC00910, ENSG00000288909, HROB, ATXN7L3,
ATXN7L3-AS1, ENSG00000288877, GRN, DBF4B, EFTUD2, DNAAF19, MIR6784, ACBD4, HEXIM1, AC142472.1, HEXIM2, ENSG00000224505, ENSG00000233483, ENSG00000267278, ENSG00000267446, ENSG00000291175, ENSG00000228782, ENSG00000291120, KPNB1, KPNB1-DT, ENSG00000263798, HOXB4, HOXB6, HOXB7, SNF8,
ENSG00000289021, DLX4, DLX3, PDK2, MRPL27, EME1, SPATA20, ENSG00000263252, RNU6-1158P, TRIM25, AC015912.3, COIL, AC003950.1, ENSG00000286732, ENSG00000280233, ENSG00000279069, SUPT4H1, LOC124904154, RNU1-52P, CLTC, AC091271.1, PPM1D, LINC02875, METTL2A, MRC2,
ENSG00000279713, DCAF7, ENSG00000288894, ERN1, ENSG00000289957, TEX2, ENSG00000256826, POLG2, LRRC37A3, AXIN2, KPNA2, PRKAR1A, ABCA6, LINC01028, ENSG00000289371, TTYH2, MGC16275, CD300E, MIR3678, RECQL5, SAP30BP, SAP30BP-AS1, EXOC7, RNF157-AS1, UBALD2,
ST6GALNAC1, ENSG00000279886, PGS1, C1QTNF1-AS1, CBX8, CBX4, LINC01978, EIF4A3, ENSG00000279259, ENDOV, RNF213-AS1, AC120024.1, TMEM105, ENSG00000279692, AC139530.1, ENSG00000262660, MRPL12, MCRIP1, P4HB, AC145207.2, DCXR, DCXR-DT, AC129510.1, CSNK1D, ENSG00000287737,
WDR45B, USP14, TYMS, ENSG00000176912, AP001178.1, SMCHD1, CBX3P2, LPIN2, MYL12-AS1, DLGAP1-AS3, LINC00667, ENSG00000264575, AP001496.2, ENSG00000265316, AP001094.1, ANKRD12, AP005432.2, ENSG00000263627, ENSG00000266891, CEP76, PSMG2, RNMT, MIMS1, ANKRD20A5P, CYP4F35P,
RNU6-316P, LONRF2P1, AC106037.3, CABLES1, RMC1, IMPACT, ENSG00000264193, AC007996.1, ENSG00000266184, ENSG00000265888, DSG2, TRAPPC8, DTNA, MAPRE2, RPRD1A, AC023043.4, SYT4, AC021517.2, SMAD2, ENSG00000286583, CTIF, ENSG00000279629, ENSG00000279250, C18orf32, AC100778.3,
MIR1539, MBD1, ME2, MEX3C, ATP8B1, MALT1, MALT1-AS1, SEC11C, PMAIP1, RNU6-567P, VPS4B, SERPINB13, LINC01909, TIMM21, FBXO15, CYB5A, AC021594.1, SLC66A2, AC114341.2, AC010641.2, MISP, PTBP1, AC005391.1, ABCA7, ENSG00000279753,
ARHGAP45, RPS15, C19orf25, PLK5, AC027307.1, MEX3D, TCF3, REXO1, AP3D1, PLEKHJ1, SF3A2, MIR6789, SLC39A3, ENSG00000267001, NFIC, PIP5K1C, AC016586.1, SIRT6, ANKRD24, SH3GL1, MYDGF, ENSG00000290068, SAFB2, SAFB, HSD11B1L,
MICOS13, LONP1, ENSG00000289543, ENSG00000267740, CAPS, AC104532.2, RFX2, GPR108, ENSG00000268614, CAMSAP3, TRAPPC5, AC010336.1, MAP2K7, ZNF562, FBXL12, LOC124900430, EIF3G, RAVER1, AC114271.1, SLC44A2, QTRT1, YIPF2, TIMM29, CCDC159, PRKCSH,
ODAD3, ZNF823, ZNF441, ZNF763, ZNF433, ZNF433-AS1, ZNF136, ENSG00000269693, TRIR, GET3, PRDX2, THSD8, RNASEH2A, DNASE2, AC020934.2, CALR, STX10, YJU2B, MIR27A, MIR23A, MIR24-2, MIR1199, ENSG00000266913, PKN1, GIPC1,
TECR, ADGRE3, ZNF333, EPHX3, UCA1, CLEC4OP, RAB8A, C19orf44, CALR3, CHERP, AC008764.6, NWD1, SIN3B, CPAMD8, ABHD8, ENSG00000273654, RAB3A, AC005759.1, LSM4, MIR3189, ISYNA1, NR2C2AP, TSSK6, NDUFA13, ENSG00000258674,
LPAR2, ZNF93, ZNF431, ZNF100, ZNF43, ZNF730, ENSG00000269107, ENSG00000283201, AC092329.4, ZNF91, RPSA2, ZNF254, AC092279.1, AC020905.1, POP4, PLEKHF1, ZNF507, DPY19L3, DPY19L3-DT, GPATCH1, AC008738.1, ENSG00000289378, CEBPA, CEBPA-DT, AC008738.2,
LSM14A, GPI, ZNF599, ZNF792, HPN, FXYD5, ENSG00000289845, HAUS5, HAUS5-DT, HCST, LRFN3, SDHAF1, ENSG00000280023, ZNF146, ZNF565, LINC00665, ZFP14, ENSG00000266973, ZNF790-AS1, ZNF790, ZNF829, ZNF568, ZNF585A, C19orf33, AC005625.1,
SPRED3, HNRNPL, TIMM50, DYRK1B, CCNP, SERTAD1, AC010271.2, SHKBP1, CYP2S1, AC011462.4, ENSG00000255730, EXOSC5, BCKDHA, CEACAM6, RPS19, ARHGEF1, ZNF574, ENSG00000289115, PAFAH1B3, PRR19, MEGF8, AC005392.3, PHLDB3, ZNF428, ZNF283,
AC006213.7, ZNF45, ZNF155, ZNF222, ENSG00000267022, ENSG00000267144, ZNF234, ENSG00000289428, ZNF233, ZNF180, ENSG00000224366, TOMM40, ENSG00000267282, CLPTM1, NKPD1, TRAPPC6A, BLOC1S3, ERCC2, POLR1G, VASP, QPCTL, SYMPK, LOC105372424, CALM3, PPP5D1P,
AC008622.2, ARHGAP35, ZC3H4, LOC124904731, INAFM1, KPTN, ENSG00000268061, BICRA, AC010519.1, BICRA-AS2, PLA2G4C, LIG1, ZNF114, ENSG00000268186, ODAD1, EMP3, KDELR1, SEC1P, FUT2, LIN7B, PPFIA3, C19orf73, RPL13A, RPS11, SNORD35B,
FCGRT, CPT1C, ADM5, AC011495.3, PNKP, IL4I1, ATF5, NUP62, KCNC3, AC008655.2, KLK10, CTU1, ZNF649, ZNF615, ZNF614, ZNF616, ENSG00000243680, AC011468.3, PPP2R1A, ENSG00000268015, AC022150.2, ZNF160, SEPTIN7P8, MYADM, ENSG00000228323,
CACNG6, OSCAR, CNOT3, LENG1, RPS9, AC245052.1, LENG8, LENG8-AS1, RDH13, EPS8L1, TNNT1, PTPRH, AC020922.4, NAT14, ZNF579, ZNF581, EPN1, AC008735.2, ZNF444, AC006116.9, ZNF542P, ZNF805, ZNF543, ZNF549, ZNF134,
ZNF606, ZNF274, RPS5, MIR4754, ZNF324B, CHMP2A, ADI1, LOC124907725, AC108488.1, ENSG00000236172, AC017076.1, ENSG00000230515, LOC101929510, ID2-AS1, ASAP2, ITGB1BP1, CPSF3, SNORA80B, AC099344.2, LOC105373429, ENSG00000239899, LPIN1, TRIB2, AC009486.2, LRATD1,
DDX1, MYCNUT, MYCN, MYCNOS, TTC32, ENSG00000271991, PUM2, RNA5SP86, AC012065.1, ENSG00000235497, ATAD2B, UBXN2A, WDCP, ENSG00000217643, RAB10, SELENOI, ADGRF3, SLC35F6, AGBL5-AS1, OST4, KHK, PPM1G, IFT172, SUPT7L, SLC4A1AP
